BPIFC (Homo sapiens): relations recorded in curated interaction databases

BPIFC interacts with HSPA2 (BioGRID) [PMID 33961781]; METTL21C (BioGRID) [PMID 33961781].